Cell type: Naive T cell, Undefined
Species: Mus musculus
Database: CellMarker 2.0
Cell Ontology: CL:0000898
Tissue: Undefined
Condition: normal

Marker genes (4):
- Il7r (interleukin 7 receptor): reported as CD127; company (PMID )
- Sell (selectin, lymphocyte): reported as CD62L; company (PMID )
- Cxcr3 (C-X-C motif chemokine receptor 3): company (PMID )
- Ccr7 (C-C motif chemokine receptor 7): reported as CD197; company (PMID )
